Organism: Homo sapiens
Source: miEAA, miRPathDB GO Cellular component mature

microRNAs (6):
- hsa-miR-615-3p
- hsa-miR-1-3p
- hsa-miR-34a-5p
- hsa-miR-200a-3p
- hsa-miR-30a-5p
- hsa-miR-155-5p

microRNA set: fascia adherens
